# arrhythmogenic right ventricular dysplasia 12

Organism: Rattus norvegicus
Source: Alliance of Genome Resources disease annotations
Evidence codes: IEA electronic annotation

An arrhythmogenic right ventricular dysplasia that has material basis in heterozygous mutation in the gene encoding junction plakoglobin (JUP) on chromosome 17q21.

Associated genes (1):
- Jup (junction plakoglobin): implicated via orthology, IEA based on JUP (Hsa), Jup (Mmu)

Identifier: DOID:0110083
Synonyms: arrhythmogenic right ventricular cardiomyopathy 12; ARVC12; ARVD12; familial arrhythmogenic right ventricular dysplasia 12
Parent terms: is a arrhythmogenic right ventricular cardiomyopathy; is a autosomal dominant disease
